Organism: Saccharomyces cerevisiae S288C
Source: Saccharomyces Genome Database phenotype annotations

Genes whose perturbation gives this phenotype (1):
- BUL1 (ubiquitin-ubiquitin ligase BUL1): null, classical genetics PMID:10567550

Phenotype: resistance to chemicals: increased (methoxyflurane)
Parent terms: is a resistance to chemicals: increased
